Organism: Homo sapiens
Source: Alliance of Genome Resources disease annotations
Evidence codes: IAGP association of genotype and phenotype; IEA electronic annotation

Associated genes (1):
- STK11 (serine/threonine kinase 11): implicated via orthology, IEA based on Stk11 (Mmu), par-4 (Cel) | implicated, IAGP

Disease: Peutz-Jeghers syndrome
An intestinal disease characterized by melanocytic macules of the lips, buccal mucosa, and digits; multiple gastrointestinal hamartomatous polyps; and an increased risk of various neoplasms that has material basis in heterozygous mutation in the serine/threonine kinase STK11 gene on chromosome 19p13.
Identifier: DOID:3852
Synonyms: periorificial lentiginosis syndrome; Peutz Jegher's syndrome; Peutz Jeghers polyp; Peutz Jeghers Polyposis; Peutz-Jegher syndrome; PJS
Parent terms: is a intestinal disease; is a Cronkhite-Canada syndrome; is a Lentigo; is a Hereditary Neoplastic Syndromes
